Transcription factor: DLX3 (distal-less homeobox 3)
Species: Homo sapiens
Database: ChEA3 tissue library, circulatory
Content: genes co-expressed with the factor in samples of this tissue

Co-expressed genes (300):
RBMY1B, RBMY2TP, RBMY1E, RP11-126O22.6, RP11-126O22.9, RP11-126O22.2, RP11-166B2.9, RP11-680G24.7, RP11-958N24.4, USP9YP19, NPAS1, ADRA2C, NLRP10, INA, GAS2L1P1, RP11-126O22.4, FMN2, KAZALD1, GDF10, KRT34, SEMA7A, DOK5, TMT1B, TIMP1, CACNA2D1,
FGF5, GSC, NPTX1, SCUBE3, RP11-573M3.4, KCNIP3, BAIAP2L2, KRT33B, SERPINI1, RP11-126O22.1, NT5C1B, SH3RF1, PRSS3P2, RBMY1A1, RPS23P3, SYN1, RNF128, ARPP21, LOXL4, FCRLB, DOK1, PCSK9, RPL36AP35, AL590763.16, SIX2,
DNM1P24, TMEM200A, KCTD8, MAP2K3, LL22NC03-30E12.10, RP11-118B18.3, RP11-126O22.11, DACT2, SLC20A1, C11orf24, RP11-126O22.8, RP11-31K23.1, KRTAP4-12, TRGV5, PCDHGC5, RP11-126O22.7, UBE2U, HSPB6, RGMB, AC098614.2, UNC13A, AC004231.7, ADGRL2, RGS4, CYGB,
TMEM132E, RPSAP52, PCDHGC3, FCRLA, RP5-1033K19.2, AC226119.4, VASN, MDGA1, NFASC, IGFBP1, ECM1, SSTR1, PRG4, TCEA1P3, EFL1P2, RP11-126O22.3, PCOLCE2, RPSAP70, ISLR, KRTAP1-5, IFNL4, MGAM, KRT37, RP11-553L6.3, SOX8,
CTD-2008P7.6, NGF, SPRED2, PIANP, PCDHGA12, VSTM2L, SUPT20HL1, EIF4EP4, CGREF1, LOX, PRPS1, MRM3P2, RBMY2GP, HSPB2-C11orf52, WNT2, GPC1, CORO2B, CD248, RP5-862K6.4, TBX2, SH2D4A, RGS7, CRHBP, CHST3, CYTH3,
FBLN2, SLC1A1, NCDN, GH2, ATP10A, KRT79, SLC36A1, CRLF1, SMIM21, LOXL3, CLEC11A, ISLR2, GDF2, RTL9, BNIP3P30, SLC31A1, DEFB134, RAB3A, PRAMEF20, COL5A3, SERTAD2, KDELR3, STAC, PLAT, PRAF2,
FRMPD3, PSAPL1, CLUHP6, TRIM10, MRAS, KLF17P2, BACE1, TIMP3, FAM3C, PPARD, RP11-295K3.1, FERMT1, HM13, KCNQ5, TRIM61, KRT18P34, SLC35C1, DCBLD2, BET1L, FJX1, HAS2, OPN4, FTH1P26, PITX3, RSPO4,
NEFM, PLPPR2, ZG16B, CCND1, KRTAP4-9, HTR6, SYVN1, BMERB1, ANKRD30BP1, SIGMAR1, PSG5, C1orf94, HGD, RP11-481N16.1, ATP6V0E1P3, RP4-673D20.6, ARF4, IFITM10, RPS3AP24, HOXC5, OPCML, DERL3, SLC34A1, RP11-44N17.2, RP11-816B4.1,
FN1, EMC7, KRTAP2-3, CLCF1, GNPNAT1, NDFIP2, SH3BP5L, MXRA8, CSMD2, GREM2, SERP1, AP000322.53, CH507-396I9.3, OSR1, PAQR9, STBD1, TSKU, STS, SH3KBP1, SLIT3, S100P, KRTAP5-5, FOXL1, SLC4A4, TP53I11,
SLC6A17, RAB3B, TRPV2, TRGV5P, MBTPS2, GRIN2D, CPZ, MTND3P4, RP11-359E7.3, TFG, FGFRL1, PCDHGA2, B4GALT4, TMEM9B, PRRT4, IL11, SYNDIG1, RP11-261B23.2, NTM, DYNLL2, SOD3, COL22A1, ERP44, ZNF275, CERCAM,
SEC61A1, ADAMTS1, IGFBP6, MLX, TRABD2B, RP1-72E17.2, NAP1L3, PVALB, ENDOD1, SH3BGRL3, MYADM, SACK1G, CNIH1, CHAMP1, CMKLR2, KY, SLC18A3, EMP3, CDA, EPDR1, M1AP, C11orf87, SMPD1, HMGB3P13, RP11-403F21.4,
SRM, SORCS2, SNAI2, OXTR, TMEM229A, SELENOF, INKA2, UBE2F, CLMP, DBX2, PTCD2P2, FAM180A, AL034550.1, CLUHP4, RIN1, KRT18P33, AHRR, FNDC10, TMEM127, DNAJB9, TCTA, PGRMC2, SUPT20HL2, MICAL2, RASA4B
